microRNA set: CHCHD5
Species: Homo sapiens
Database: miEAA, miRTarBase mature

microRNAs (60):
- hsa-miR-1224-3p
- hsa-miR-1234-3p
- hsa-miR-125a-3p
- hsa-miR-129-5p
- hsa-miR-192-5p
- hsa-miR-204-5p
- hsa-miR-211-5p
- hsa-miR-215-5p
- hsa-miR-302a-3p
- hsa-miR-302b-3p
- hsa-miR-302c-3p
- hsa-miR-302d-3p
- hsa-miR-302e
- hsa-miR-3150b-3p
- hsa-miR-3663-5p
- hsa-miR-371a-5p
- hsa-miR-371b-5p
- hsa-miR-372-3p
- hsa-miR-372-5p
- hsa-miR-373-3p
- hsa-miR-373-5p
- hsa-miR-378a-5p
- hsa-miR-3934-5p
- hsa-miR-3938
- hsa-miR-4501
- hsa-miR-4689
- hsa-miR-4731-5p
- hsa-miR-4755-5p
- hsa-miR-4784
- hsa-miR-5006-3p
- hsa-miR-512-3p
- hsa-miR-520a-3p
- hsa-miR-520b-3p
- hsa-miR-520c-3p
- hsa-miR-520d-3p
- hsa-miR-520e-3p
- hsa-miR-5589-5p
- hsa-miR-576-3p
- hsa-miR-6077
- hsa-miR-6079
- hsa-miR-6131
- hsa-miR-616-5p
- hsa-miR-623
- hsa-miR-640
- hsa-miR-6778-3p
- hsa-miR-6790-3p
- hsa-miR-6793-3p
- hsa-miR-6808-3p
- hsa-miR-6821-3p
- hsa-miR-6832-3p
- hsa-miR-6843-3p
- hsa-miR-6848-3p
- hsa-miR-6858-5p
- hsa-miR-6888-5p
- hsa-miR-7-5p
- hsa-miR-7107-5p
- hsa-miR-764
- hsa-miR-7850-5p
- hsa-miR-7973
- hsa-miR-92a-3p
